Pathway: Codeine Metabolism Pathway
Species: Rattus norvegicus
Database: PathWhiz, Enrichment Map gene sets
Identifier: PW000597
Note: members projected from human orthologs

Genes (3):
Cyp2d4, Oprm1, Ugt2b7
